Relations of Homo sapiens SUMF1 in MSigDB transcription factor motif sets, through Pathway Commons

SUMF1 has its expression controlled by MAX; MYC.